Organism: Homo sapiens
Source: Harmonizome dataset DisGeNET Gene-Disease Associations
Set type: disease
Association: gene-disease associations curated from genetic association studies
Measurement: genetic association by data aggregation from genome-wide association and other genetic association studies

Genes (78):
CYB5A, MBTPS2, ST14, SGPL1, DGAT1, DMKN, SLC26A4, PNPLA6, AQP6, PUDP, KRT10, SNAP29, CLDN7, DSP, IFNG, ALOX12B, JUN, DMD, ABCA3, IL36G, PNPLA1, AP1S1, KRT16, TNF, PKD2L1,
HLA-DOA, AP1B1, IL17A, LPIN2, TGM1, ANOS1, HSD17B6, SLC27A1, VCX3A, ABCA12, TXNRD1, STS, ABCC6, GBA1, NLGN4X, FITM2, LOX, NIPAL4, ABHD5, GJB2, CLDN1, EBP, SPINK5, ALDH3A2, MX1,
ALOXE3, SLC27A4, SULT2A1, CST6, CYP4F22, FLG, AMY2B, VPS33B, SULT2B1, IL23A, ASPRV1, FMR1, PNPLA2, ACE, ARSA, MPDU1, ELOVL4, FLT4, SDR9C7, KIF22, TGM5, CERS3, GATA3, PLIN1, KRT14,
LBR, BGN, CAPN12

Gene list: Congenital Ichthyosis
Link: https://www.disgenet.org/browser/0/1/0/C0020758
